actin monomer binding
Drosophila melanogaster, Gene Ontology annotations

Binding to monomeric actin, also known as G-actin.

Identifier: GO:0003785
Synonyms: G actin binding
Parent terms: is a actin binding
Aspect: molecular function
Evidence codes: IBA biological aspect of ancestor; IDA direct assay; IEA electronic annotation

Genes annotated directly (4):
- CG9288 (uncharacterized protein): enables, IBA
- twf (twinfilin): enables, IBA
- chic (chickadee): enables, IBA
- cib (ciboulot): enables, IDA PMID:11030623; IEA; IBA
